microRNA set: intraciliary anterograde transport (GO:0035720)
Species: Mus musculus
Database: miEAA, GO Annotations indirect mature

microRNAs (26):
mmu-miR-690 mmu-miR-3089-5p mmu-miR-139-5p mmu-miR-10a-5p mmu-miR-3085-3p mmu-miR-10b-5p mmu-miR-7b-5p mmu-miR-546 mmu-miR-339-5p mmu-miR-709 mmu-miR-1946b mmu-miR-3064-5p mmu-miR-665-3p mmu-miR-759 mmu-miR-706 mmu-miR-669m-3p mmu-miR-1199-5p mmu-miR-1195 mmu-miR-1946a mmu-miR-17-5p mmu-miR-876-5p mmu-miR-363-5p mmu-miR-467f mmu-miR-298-5p mmu-miR-804
mmu-miR-3082-5p
